Phenotype: insulin secretion involved in cellular response to glucose stimulus
Species: Danio rerio
Database: ZFIN single-gene phenotypes, by affected structure or process
Description: The regulated release of proinsulin from secretory granules (B granules) in the B cells of the pancreas; accompanied by cleavage of proinsulin to form mature insulin, in response to a glucose stimulus.
Identifier: GO:0035773
Synonyms: insulin secretion involved in cellular response to glucose
Parent terms: is a insulin secretion; is a establishment of localization in cell; part of cellular response to glucose stimulus
Aspect: biological process

Genes whose perturbation gives this phenotype (1):
- nr4a1 (nuclear receptor subfamily 4, group A, member 1): (disrupted) nr4a1<xmu201/xmu201>; tud202Tg; vu513Tg ZDB-PUB-220514-5
